# acetyltransferase activator activity (GO:0010698)

Organism: Mus musculus
Source: miEAA, GO Annotations indirect mature

microRNAs (3):
mmu-miR-425-5p, mmu-miR-149-5p, mmu-miR-136-5p
